Disease: Wagner disease
Species: Homo sapiens
Database: Orphanet rare diseases and associated genes
Description: Wagner disease is a rare hereditary vitreoretinopathy characterized by an anomaleous vitreous associated with myopia, cataract, chorioretinal atrophy, and peripheral tractional or rhegmatogenous retinal detachment.
Identifier: ORPHA:898
Parent terms: is a Rare isolated progressive vitreoretinopathy

Associated genes (1):
- VCAN (versican): disease-causing germline mutation(s), PMID:20301747
